TIPARP (Homo sapiens): relations recorded in curated interaction databases (part 1 of 2)

TIPARP interacts with AAK1 (BioGRID) [PMID 35439318]; ABCB10 (BioGRID) [PMID 35439318]; ABCB7 (BioGRID) [PMID 35439318]; ABCD3 (BioGRID) [PMID 35439318]; ABCE1 (BioGRID) [PMID 35439318]; ABCF1 (BioGRID) [PMID 35439318]; ABCF2 (BioGRID) [PMID 35439318]; ABCF3 (BioGRID) [PMID 35439318]; ABHD14B (BioGRID) [PMID 35439318]; ABL2 (BioGRID) [PMID 35439318]; ACAD9 (BioGRID) [PMID 35439318]; ACADSB (BioGRID) [PMID 35439318]; ACIN1 (BioGRID) [PMID 35439318]; ACLY (BioGRID) [PMID 35439318]; ACOT7 (BioGRID) [PMID 35439318]; ACOT9 (BioGRID) [PMID 35439318]; ACTB (BioGRID) [PMID 35439318]; ACTL6A (BioGRID) [PMID 35439318]; ADAR (BioGRID) [PMID 35439318]; ADD1 (BioGRID) [PMID 35439318]; ADD3 (BioGRID) [PMID 35439318]; ADNP (BioGRID) [PMID 35439318]; ADRM1 (BioGRID) [PMID 35439318]; ADSL (BioGRID) [PMID 35439318]; AFDN (BioGRID) [PMID 35439318].
TIPARP interacts with AFTPH (BioGRID) [PMID 35439318]; AGFG1 (BioGRID) [PMID 35439318]; AGPS (BioGRID) [PMID 35439318]; AGTPBP1 (BioGRID) [PMID 35439318]; AHCTF1 (BioGRID) [PMID 35439318]; AHNAK (BioGRID) [PMID 35439318]; AHNAK2 (BioGRID) [PMID 35439318]; AIFM1 (BioGRID) [PMID 35439318]; AIMP1 (BioGRID) [PMID 35439318]; AIMP2 (BioGRID) [PMID 35439318]; AKAP13 (BioGRID) [PMID 35439318]; AKAP8 (BioGRID) [PMID 35439318]; AKAP8L (BioGRID) [PMID 35439318]; AKAP9 (BioGRID) [PMID 35439318]; AKT1 (BioGRID) [PMID 35439318]; ALDH18A1 (BioGRID) [PMID 35439318]; ALDH1A2 (BioGRID) [PMID 35439318]; ALDH1B1 (BioGRID) [PMID 35439318]; ALG5 (BioGRID) [PMID 35439318]; ALMS1 (BioGRID) [PMID 35439318]; ANAPC1 (BioGRID) [PMID 35439318]; ANAPC5 (BioGRID) [PMID 35439318]; ANAPC7 (BioGRID) [PMID 35439318]; ANKHD1 (BioGRID) [PMID 35439318]; ANKRD11 (BioGRID) [PMID 35439318].
TIPARP interacts with ANKRD17 (BioGRID) [PMID 35439318]; ANXA1 (BioGRID) [PMID 35439318]; ANXA5 (BioGRID) [PMID 35439318]; ANXA6 (BioGRID) [PMID 35439318]; AP1G1 (BioGRID) [PMID 35439318]; AP1S1 (BioGRID) [PMID 35439318]; AP2A1 (BioGRID) [PMID 35439318]; AP2A2 (BioGRID) [PMID 35439318]; AP2M1 (BioGRID) [PMID 35439318]; AP3B1 (BioGRID) [PMID 35439318]; AP3D1 (BioGRID) [PMID 35439318]; AP3M1 (BioGRID) [PMID 35439318]; APBB1 (BioGRID) [PMID 35439318]; APC (BioGRID) [PMID 35439318]; API5 (BioGRID) [PMID 35439318]; APOOL (BioGRID) [PMID 35439318]; APPL1 (BioGRID) [PMID 35439318]; AQR (BioGRID) [PMID 35439318]; AR (BioGRID) [PMID 34264286]; ARAF (BioGRID) [PMID 35439318]; ARAP1 (BioGRID) [PMID 35439318]; ARCN1 (BioGRID) [PMID 35439318]; ARFGAP1 (BioGRID) [PMID 35439318]; ARFGAP2 (BioGRID) [PMID 35439318]; ARHGAP35 (BioGRID) [PMID 35439318].
TIPARP interacts with ARHGEF1 (BioGRID) [PMID 35439318]; ARHGEF10 (BioGRID) [PMID 35439318]; ARHGEF2 (BioGRID) [PMID 35439318]; ARID1A (BioGRID) [PMID 35439318]; ARID1B (BioGRID) [PMID 35439318]; ARID2 (BioGRID) [PMID 35439318]; ARID3A (BioGRID) [PMID 35439318]; ARID3B (BioGRID) [PMID 35439318]; ARL1 (BioGRID) [PMID 35439318]; ARMT1 (BioGRID) [PMID 35439318]; ARNT (BioGRID) [PMID 35439318]; ASCC3 (BioGRID) [PMID 35439318]; ASMTL (BioGRID) [PMID 35439318]; ASRGL1 (BioGRID) [PMID 35439318]; ASS1 (BioGRID) [PMID 35439318]; ATAD1 (BioGRID) [PMID 35439318]; ATAD2 (BioGRID) [PMID 35439318]; ATAD3A (BioGRID) [PMID 35439318]; ATF1 (BioGRID) [PMID 35439318]; ATG2B (BioGRID) [PMID 35439318]; ATM (HPRD) [PMID 11238919]; ATN1 (BioGRID) [PMID 35439318]; ATP5F1C (BioGRID) [PMID 35439318]; ATP5MF (BioGRID) [PMID 35439318]; ATP6AP2 (BioGRID) [PMID 35439318].
TIPARP interacts with ATP6V1A (BioGRID) [PMID 35439318]; ATP6V1H (BioGRID) [PMID 35439318]; ATR (BioGRID) [PMID 35439318]; ATRX (BioGRID) [PMID 35439318]; ATXN10 (BioGRID) [PMID 35439318]; ATXN1L (BioGRID) [PMID 35439318]; ATXN2L (BioGRID) [PMID 35439318]; AURKA (BioGRID) [PMID 35439318]; BABAM2 (BioGRID) [PMID 35439318]; BAG2 (BioGRID) [PMID 35439318]; BAP1 (BioGRID) [PMID 35439318]; BAZ1A (BioGRID) [PMID 35439318]; BAZ1B (BioGRID) [PMID 35439318]; BAZ2A (BioGRID) [PMID 35439318]; BBX (BioGRID) [PMID 35439318]; BCCIP (BioGRID) [PMID 35439318]; BCL9 (BioGRID) [PMID 35439318]; BCOR (BioGRID) [PMID 35439318]; BCORL1 (BioGRID) [PMID 35439318]; BEND3 (BioGRID) [PMID 35439318]; BICRA (BioGRID) [PMID 35439318]; BIRC6 (BioGRID) [PMID 35439318]; BLM (BioGRID) [PMID 35439318]; BLTP3A (BioGRID) [PMID 35439318]; BLTP3B (BioGRID) [PMID 35439318].
TIPARP interacts with BLVRA (BioGRID) [PMID 35439318]; BOD1L1 (BioGRID) [PMID 35439318]; BOP1 (BioGRID) [PMID 35439318]; BPHL (BioGRID) [PMID 35439318]; BPTF (BioGRID) [PMID 35439318]; BRAT1 (BioGRID) [PMID 35439318]; BRCA1 (BioGRID) [PMID 35439318]; BRCA2 (BioGRID) [PMID 35439318]; BRCC3 (BioGRID) [PMID 35439318]; BRD4 (BioGRID) [PMID 35439318]; BRD7 (BioGRID) [PMID 35439318]; BRIP1 (BioGRID) [PMID 35439318]; BRIX1 (BioGRID) [PMID 35439318]; BTAF1 (BioGRID) [PMID 35439318]; BUB1B (BioGRID) [PMID 35439318]; BUB3 (BioGRID) [PMID 35439318]; BUD13 (BioGRID) [PMID 35439318]; C11orf58 (BioGRID) [PMID 35439318]; C15orf39 (BioGRID) [PMID 35439318]; C15orf61 (BioGRID) [PMID 35439318]; C17orf49 (BioGRID) [PMID 35439318]; C1QBP (BioGRID) [PMID 35439318]; C1orf52 (BioGRID) [PMID 35439318]; CABIN1 (BioGRID) [PMID 35439318]; CACYBP (BioGRID) [PMID 35439318].
TIPARP interacts with CAD (BioGRID) [PMID 35439318]; CAMSAP1 (BioGRID) [PMID 35439318]; CAMSAP3 (BioGRID) [PMID 35439318]; CAND1 (BioGRID) [PMID 35439318]; CBR1 (BioGRID) [PMID 35439318]; CBX3 (BioGRID) [PMID 35439318]; CC2D1A (BioGRID) [PMID 35439318]; CCAR1 (BioGRID) [PMID 35439318]; CCAR2 (BioGRID) [PMID 35439318]; CCDC71 (BioGRID) [PMID 35439318]; CCNB1 (BioGRID) [PMID 35439318]; CCNO (HPRD) [PMID 15231747]; CCNT1 (BioGRID) [PMID 35439318]; CCP110 (BioGRID) [PMID 35439318]; CCT8 (BioGRID) [PMID 35439318]; CD2AP (BioGRID) [PMID 35439318]; CDC20B (BioGRID) [PMID 35439318]; CDC37 (BioGRID) [PMID 35439318]; CDC42BPB (BioGRID) [PMID 35439318]; CDC5L (BioGRID) [PMID 35439318]; CDC73 (BioGRID) [PMID 35439318]; CDCA2 (BioGRID) [PMID 35439318]; CDK12 (BioGRID) [PMID 35439318]; CDK13 (BioGRID) [PMID 35439318]; CDK2 (BioGRID) [PMID 35439318].
TIPARP interacts with CDK4 (BioGRID) [PMID 35439318]; CDK5 (BioGRID) [PMID 35439318]; CDK6 (BioGRID) [PMID 35439318]; CDK9 (BioGRID) [PMID 35439318]; CDKAL1 (BioGRID) [PMID 35439318]; CDKN2AIP (BioGRID) [PMID 35439318]; CDV3 (BioGRID) [PMID 35439318]; CEBPZ (BioGRID) [PMID 35439318]; CENPF (BioGRID) [PMID 35439318]; CEP152 (BioGRID) [PMID 35439318]; CEP170 (BioGRID) [PMID 35439318]; CEP350 (BioGRID) [PMID 35439318]; CEP85 (BioGRID) [PMID 35439318]; CEP97 (BioGRID) [PMID 35439318]; CEPT1 (BioGRID) [PMID 35439318]; CERS2 (BioGRID) [PMID 35439318]; CHAMP1 (BioGRID) [PMID 35439318]; CHD1 (BioGRID) [PMID 35439318]; CHD1L (BioGRID) [PMID 35439318]; CHD3 (BioGRID) [PMID 35439318]; CHD4 (BioGRID) [PMID 35439318]; CHD6 (BioGRID) [PMID 35439318]; CHD7 (BioGRID) [PMID 35439318]; CHD8 (BioGRID) [PMID 35439318]; CHEK1 (BioGRID) [PMID 35439318].
TIPARP interacts with CHERP (BioGRID) [PMID 35439318]; CHMP4B (BioGRID) [PMID 35439318]; CHMP5 (BioGRID) [PMID 35439318]; CHORDC1 (BioGRID) [PMID 35439318]; CHPT1 (BioGRID) [PMID 35439318]; CHTF18 (BioGRID) [PMID 35439318]; CIAPIN1 (BioGRID) [PMID 35439318]; CIC (BioGRID) [PMID 35439318]; CIP2A (BioGRID) [PMID 35439318]; CKAP5 (BioGRID) [PMID 35439318]; CLASP2 (BioGRID) [PMID 35439318]; CLINT1 (BioGRID) [PMID 35439318]; CLK2 (BioGRID) [PMID 35439318]; CLK3 (BioGRID) [PMID 35439318]; CLN6 (BioGRID) [PMID 35439318]; CLPB (BioGRID) [PMID 35439318]; CLPP (BioGRID) [PMID 33961781, 35439318]; CLTC (BioGRID) [PMID 35439318]; CMTR1 (BioGRID) [PMID 35439318]; CNDP2 (BioGRID) [PMID 35439318]; CNN2 (BioGRID) [PMID 35439318]; CNN3 (BioGRID) [PMID 35439318]; CNOT1 (BioGRID) [PMID 35439318]; COG1 (BioGRID) [PMID 35439318]; COIL (BioGRID) [PMID 35439318].
TIPARP interacts with COMMD8 (BioGRID) [PMID 35439318]; COPA (BioGRID) [PMID 35439318]; COPB1 (BioGRID) [PMID 35439318]; COPE (BioGRID) [PMID 35439318]; COPG2 (BioGRID) [PMID 35439318]; COPS2 (BioGRID) [PMID 35439318]; COPZ1 (BioGRID) [PMID 35439318]; COQ8A (BioGRID) [PMID 35439318]; CORO1B (BioGRID) [PMID 35439318]; CORO7 (BioGRID) [PMID 35439318]; CPSF1 (BioGRID) [PMID 35439318]; CPSF2 (BioGRID) [PMID 35439318]; CPSF3 (BioGRID) [PMID 35439318]; CPSF4 (BioGRID) [PMID 35439318]; CPSF7 (BioGRID) [PMID 35439318]; CPT1A (BioGRID) [PMID 35439318]; CREBBP (BioGRID) [PMID 35439318]; CRNKL1 (BioGRID) [PMID 35439318]; CSDE1 (BioGRID) [PMID 35439318]; CSE1L (BioGRID) [PMID 35439318]; CSK (BioGRID) [PMID 35439318]; CSNK1A1 (BioGRID) [PMID 35439318]; CSNK1E (BioGRID) [PMID 35439318]; CSNK2A2 (BioGRID) [PMID 35439318]; CSTF2 (BioGRID) [PMID 35439318].
TIPARP interacts with CTBP1 (BioGRID) [PMID 35439318]; CTNND1 (BioGRID) [PMID 35439318]; CTPS1 (BioGRID) [PMID 35439318]; CTPS2 (BioGRID) [PMID 35439318]; CTR9 (BioGRID) [PMID 35439318]; CTTN (BioGRID) [PMID 35439318]; CUL1 (BioGRID) [PMID 35439318]; CUL4A (BioGRID) [PMID 35439318]; CUL4B (BioGRID) [PMID 35439318]; CUL5 (BioGRID) [PMID 35439318]; CUX1 (BioGRID) [PMID 35439318]; CWC27 (BioGRID) [PMID 35439318]; CWF19L2 (BioGRID) [PMID 35439318]; CYFIP1 (BioGRID) [PMID 35439318]; DCAF1 (BioGRID) [PMID 35439318]; DCAF7 (BioGRID) [PMID 35439318]; DCLRE1A (BioGRID) [PMID 35439318]; DCP1A (BioGRID) [PMID 35439318]; DCTN2 (BioGRID) [PMID 35439318]; DDX1 (BioGRID) [PMID 35439318]; DDX10 (BioGRID) [PMID 35439318]; DDX18 (BioGRID) [PMID 35439318]; DDX20 (BioGRID) [PMID 35439318]; DDX24 (BioGRID) [PMID 35439318]; DDX27 (BioGRID) [PMID 35439318].
TIPARP interacts with DDX31 (BioGRID) [PMID 35439318]; DDX39A (BioGRID) [PMID 35439318]; DDX39B (BioGRID) [PMID 35439318]; DDX3X (BioGRID) [PMID 35439318]; DDX41 (BioGRID) [PMID 35439318]; DDX42 (BioGRID) [PMID 35439318]; DDX46 (BioGRID) [PMID 35439318]; DDX50 (BioGRID) [PMID 35439318]; DDX52 (BioGRID) [PMID 35439318]; DDX56 (BioGRID) [PMID 35439318]; DDX6 (BioGRID) [PMID 35439318]; DEGS1 (BioGRID) [PMID 35439318]; DEPDC7 (BioGRID) [PMID 35439318]; DGCR8 (BioGRID) [PMID 35439318]; DHCR7 (BioGRID) [PMID 35439318]; DHFR (BioGRID) [PMID 35439318]; DHX15 (BioGRID) [PMID 35439318]; DHX29 (BioGRID) [PMID 35439318]; DHX30 (BioGRID) [PMID 35439318]; DHX36 (BioGRID) [PMID 35439318]; DHX37 (BioGRID) [PMID 35439318]; DHX38 (BioGRID) [PMID 35439318]; DHX57 (BioGRID) [PMID 35439318]; DIAPH1 (BioGRID) [PMID 35439318]; DIAPH2 (BioGRID) [PMID 35439318].
TIPARP interacts with DIAPH3 (BioGRID) [PMID 35439318]; DICER1 (BioGRID) [PMID 35439318]; DIDO1 (BioGRID) [PMID 35439318]; DIMT1 (BioGRID) [PMID 35439318]; DMAP1 (BioGRID) [PMID 35439318]; DMD (BioGRID) [PMID 35439318]; DNAAF5 (BioGRID) [PMID 35439318]; DNAJA1 (BioGRID) [PMID 35439318]; DNAJC11 (BioGRID) [PMID 35439318]; DNAJC13 (BioGRID) [PMID 35439318]; DNAJC7 (BioGRID) [PMID 35439318]; DNM1L (BioGRID) [PMID 35439318]; DNTTIP2 (BioGRID) [PMID 35439318]; DOCK11 (BioGRID) [PMID 35439318]; DOCK7 (BioGRID) [PMID 35439318]; DPM1 (BioGRID) [PMID 35439318]; DPYSL2 (BioGRID) [PMID 35439318]; DRG2 (BioGRID) [PMID 35439318]; DTYMK (BioGRID) [PMID 35439318]; DUS3L (BioGRID) [PMID 35439318]; DVL2 (BioGRID) [PMID 35439318]; DVL3 (BioGRID) [PMID 35439318]; DYNC1H1 (BioGRID) [PMID 35439318]; DYNC1LI1 (BioGRID) [PMID 35439318]; DYNLL1 (BioGRID) [PMID 35439318].
TIPARP interacts with E2F6 (BioGRID) [PMID 35439318]; EBP (BioGRID) [PMID 35439318]; ECPAS (BioGRID) [PMID 35439318]; ECT2 (BioGRID) [PMID 35439318]; EDC3 (BioGRID) [PMID 35439318]; EDC4 (BioGRID) [PMID 35439318]; EEF1A2 (BioGRID) [PMID 35439318]; EEF1D (BioGRID) [PMID 35439318]; EEF1E1 (BioGRID) [PMID 35439318]; EFHD2 (BioGRID) [PMID 35439318]; EFTUD2 (BioGRID) [PMID 35439318]; EHD1 (BioGRID) [PMID 35439318]; EHD4 (BioGRID) [PMID 35439318]; EHMT1 (BioGRID) [PMID 35439318]; EHMT2 (BioGRID) [PMID 35439318]; EI24 (BioGRID) [PMID 35439318]; EIF2A (BioGRID) [PMID 35439318]; EIF2AK2 (BioGRID) [PMID 35439318]; EIF2AK4 (BioGRID) [PMID 35439318]; EIF2B1 (BioGRID) [PMID 35439318]; EIF2B3 (BioGRID) [PMID 35439318]; EIF2B4 (BioGRID) [PMID 35439318]; EIF2B5 (BioGRID) [PMID 35439318]; EIF2S1 (BioGRID) [PMID 35439318]; EIF2S2 (BioGRID) [PMID 35439318].
TIPARP interacts with EIF2S3 (BioGRID) [PMID 35439318]; EIF3A (BioGRID) [PMID 35439318]; EIF3B (BioGRID) [PMID 35439318]; EIF3C (BioGRID) [PMID 35439318]; EIF3E (BioGRID) [PMID 35439318]; EIF3G (BioGRID) [PMID 35439318]; EIF3H (BioGRID) [PMID 35439318]; EIF3I (BioGRID) [PMID 35439318]; EIF3L (BioGRID) [PMID 35439318]; EIF3M (BioGRID) [PMID 35439318]; EIF4B (BioGRID) [PMID 35439318]; EIF4E (BioGRID) [PMID 35439318]; EIF4E2 (BioGRID) [PMID 35439318]; EIF4G1 (BioGRID) [PMID 35439318]; EIF4G2 (BioGRID) [PMID 35439318]; EIF4H (BioGRID) [PMID 35439318]; EIF5 (BioGRID) [PMID 35439318]; EIF5B (BioGRID) [PMID 35439318]; ELOA (BioGRID) [PMID 35439318]; ELOVL5 (BioGRID) [PMID 35439318]; ELP1 (BioGRID) [PMID 35439318]; EMC1 (BioGRID) [PMID 35439318]; EMC3 (BioGRID) [PMID 35439318]; EMD (BioGRID) [PMID 35439318]; EMSY (BioGRID) [PMID 35439318].
TIPARP interacts with ENAH (BioGRID) [PMID 35439318]; EP300 (BioGRID) [PMID 35439318]; EP400 (BioGRID) [PMID 35439318]; EPB41 (BioGRID) [PMID 35439318]; EPB41L2 (BioGRID) [PMID 35439318]; EPB41L3 (BioGRID) [PMID 35439318]; EPC2 (BioGRID) [PMID 35439318]; EPPK1 (BioGRID) [PMID 35439318]; EPRS1 (BioGRID) [PMID 35439318]; EPS15L1 (BioGRID) [PMID 35439318]; ERCC5 (BioGRID) [PMID 35439318]; ERCC6L (BioGRID) [PMID 35439318]; ERH (BioGRID) [PMID 35439318]; ERI1 (BioGRID) [PMID 35439318]; ERLIN2 (BioGRID) [PMID 35439318]; ESS2 (BioGRID) [PMID 35439318]; ESYT2 (BioGRID) [PMID 35439318]; ETF1 (BioGRID) [PMID 35439318]; ETFA (BioGRID) [PMID 35439318]; EVI5 (BioGRID) [PMID 35439318]; EXOC4 (BioGRID) [PMID 35439318]; EXOC6 (BioGRID) [PMID 35439318]; EXOSC10 (BioGRID) [PMID 35439318]; EXOSC9 (BioGRID) [PMID 35439318]; EYA3 (BioGRID) [PMID 35439318].
TIPARP interacts with EZR (BioGRID) [PMID 35439318]; FADS2 (BioGRID) [PMID 35439318]; FAM114A2 (BioGRID) [PMID 35439318]; FAM120A (BioGRID) [PMID 35439318]; FAM193A (BioGRID) [PMID 35439318]; FAM50A (BioGRID) [PMID 35439318]; FAM83H (BioGRID) [PMID 35439318]; FAM98A (BioGRID) [PMID 35439318]; FAM98B (BioGRID) [PMID 35439318]; FANCI (BioGRID) [PMID 35439318]; FAR1 (BioGRID) [PMID 35439318]; FARP1 (BioGRID) [PMID 35439318]; FARSA (BioGRID) [PMID 35439318]; FASN (BioGRID) [PMID 35439318]; FASTKD5 (BioGRID) [PMID 35439318]; FBL (BioGRID) [PMID 35439318]; FBRS (BioGRID) [PMID 35439318]; FDPS (BioGRID) [PMID 35439318]; FDXR (BioGRID) [PMID 35439318]; FEN1 (BioGRID) [PMID 35439318]; FER (BioGRID) [PMID 35439318]; FERMT2 (BioGRID) [PMID 35439318]; FIGNL1 (BioGRID) [PMID 35439318]; FIP1L1 (BioGRID) [PMID 35439318]; FKBP15 (BioGRID) [PMID 35439318].
TIPARP interacts with FKBP4 (BioGRID) [PMID 35439318]; FLII (BioGRID) [PMID 35439318]; FLNA (BioGRID) [PMID 35439318]; FLNB (BioGRID) [PMID 35439318]; FLOT1 (BioGRID) [PMID 35439318]; FOXK1 (BioGRID) [PMID 35439318]; FOXK2 (BioGRID) [PMID 35439318]; FOXP4 (BioGRID) [PMID 35439318]; FOXRED1 (BioGRID) [PMID 35439318]; FRG1 (BioGRID) [PMID 35439318]; FSBP (BioGRID) [PMID 35439318]; FTSJ3 (BioGRID) [PMID 35439318]; FUBP1 (BioGRID) [PMID 35439318]; FUBP3 (BioGRID) [PMID 35439318]; FUS (BioGRID) [PMID 35439318]; FYTTD1 (BioGRID) [PMID 35439318]; G3BP1 (BioGRID) [PMID 35439318]; G6PD (BioGRID) [PMID 35439318]; GAK (BioGRID) [PMID 35439318]; GALK1 (BioGRID) [PMID 35439318]; GANAB (BioGRID) [PMID 35439318]; GAPVD1 (BioGRID) [PMID 35439318]; GAS6 (BioGRID) [PMID 35439318]; GATAD2A (BioGRID) [PMID 35439318]; GATAD2B (BioGRID) [PMID 35439318].
TIPARP interacts with GBF1 (BioGRID) [PMID 35439318]; GCLM (BioGRID) [PMID 35439318]; GCN1 (BioGRID) [PMID 35439318]; GEMIN4 (BioGRID) [PMID 35439318]; GEMIN5 (BioGRID) [PMID 35439318]; GFPT1 (BioGRID) [PMID 35439318]; GGA1 (BioGRID) [PMID 35439318]; GIGYF2 (BioGRID) [PMID 35439318]; GIT1 (BioGRID) [PMID 35439318]; GLMN (BioGRID) [PMID 35439318]; GLO1 (BioGRID) [PMID 35439318]; GLYR1 (BioGRID) [PMID 35439318]; GMEB2 (BioGRID) [PMID 35439318]; GNA13 (BioGRID) [PMID 35439318]; GNB1 (BioGRID) [PMID 35439318]; GNE (BioGRID) [PMID 35439318]; GNL1 (BioGRID) [PMID 35439318]; GNL2 (BioGRID) [PMID 35439318]; GNL3 (BioGRID) [PMID 35439318]; GOLGA3 (BioGRID) [PMID 35439318]; GOPC (BioGRID) [PMID 35439318]; GPATCH1 (BioGRID) [PMID 35439318]; GPATCH4 (BioGRID) [PMID 35439318]; GPATCH8 (BioGRID) [PMID 35439318]; GPKOW (BioGRID) [PMID 35439318].
TIPARP interacts with GPS1 (BioGRID) [PMID 35439318]; GPS2 (BioGRID) [PMID 35439318]; GSE1 (BioGRID) [PMID 35439318]; GSK3A (BioGRID) [PMID 35439318]; GSPT1 (BioGRID) [PMID 35439318]; GSTK1 (BioGRID) [PMID 35439318]; GTF2F1 (BioGRID) [PMID 35439318]; GTF2F2 (BioGRID) [PMID 35439318]; GTF2H4 (BioGRID) [PMID 35439318]; GTF2I (BioGRID) [PMID 35439318]; GTF3C1 (BioGRID) [PMID 35439318]; GTF3C3 (BioGRID) [PMID 35439318]; GTF3C4 (BioGRID) [PMID 35439318]; GTF3C5 (BioGRID) [PMID 35439318]; GTPBP1 (BioGRID) [PMID 35439318]; GTPBP4 (BioGRID) [PMID 35439318]; GTSE1 (BioGRID) [PMID 35439318]; HACD2 (BioGRID) [PMID 35439318]; HACD3 (BioGRID) [PMID 35439318]; HAT1 (BioGRID) [PMID 35439318]; HAUS5 (BioGRID) [PMID 35439318]; HAUS6 (BioGRID) [PMID 35439318]; HBS1L (BioGRID) [PMID 35439318]; HCFC1 (BioGRID) [PMID 35439318]; HDAC1 (BioGRID) [PMID 35439318].
TIPARP interacts with HDAC2 (BioGRID) [PMID 35439318]; HDLBP (BioGRID) [PMID 35439318]; HECTD1 (BioGRID) [PMID 35439318]; HELLS (BioGRID) [PMID 35439318]; HERC2 (BioGRID) [PMID 35439318]; HIP1 (BioGRID) [PMID 35439318]; HIRA (BioGRID) [PMID 35439318]; HJURP (BioGRID) [PMID 35439318]; HK1 (BioGRID) [PMID 35439318]; HLTF (BioGRID) [PMID 35439318]; HMMR (BioGRID) [PMID 35439318]; HNRNPA1 (BioGRID) [PMID 35439318]; HNRNPA2B1 (BioGRID) [PMID 35439318]; HNRNPA3 (BioGRID) [PMID 35439318]; HNRNPAB (BioGRID) [PMID 35439318]; HNRNPC (BioGRID) [PMID 35439318]; HNRNPDL (BioGRID) [PMID 35439318]; HNRNPK (BioGRID) [PMID 35439318]; HNRNPL (BioGRID) [PMID 35439318]; HNRNPM (BioGRID) [PMID 35439318]; HNRNPR (BioGRID) [PMID 35439318]; HNRNPU (BioGRID) [PMID 35439318]; HNRNPUL1 (BioGRID) [PMID 35439318]; HOXD13 (BioGRID) [PMID 35439318]; HP1BP3 (BioGRID) [PMID 35439318].
TIPARP interacts with HSD17B10 (BioGRID) [PMID 35439318]; HSD17B11 (BioGRID) [PMID 35439318]; HSD17B12 (BioGRID) [PMID 35439318]; HSDL2 (BioGRID) [PMID 35439318]; HSP90AB2P (BioGRID) [PMID 35439318]; HSPA5 (BioGRID) [PMID 35439318]; HSPA8 (BioGRID) [PMID 35439318]; HSPH1 (BioGRID) [PMID 35439318]; HTATSF1 (BioGRID) [PMID 35439318]; HUWE1 (BioGRID) [PMID 35439318]; HYOU1 (BioGRID) [PMID 35439318]; IARS1 (BioGRID) [PMID 35439318]; ICE1 (BioGRID) [PMID 35439318]; ICE2 (BioGRID) [PMID 35439318]; IDH2 (BioGRID) [PMID 35439318]; IDH3B (BioGRID) [PMID 35439318]; IDI1 (BioGRID) [PMID 35439318]; IFI16 (BioGRID) [PMID 35439318]; IFIT5 (BioGRID) [PMID 35439318]; IFT172 (BioGRID) [PMID 35439318]; IGBP1 (BioGRID) [PMID 35439318]; IGF2BP2 (BioGRID) [PMID 35439318]; IGHMBP2 (BioGRID) [PMID 35439318]; IK (BioGRID) [PMID 35439318]; ILF3 (BioGRID) [PMID 35439318].
TIPARP interacts with ILKAP (BioGRID) [PMID 35439318]; ILVBL (BioGRID) [PMID 35439318]; IMMT (BioGRID) [PMID 35439318]; IMPDH2 (BioGRID) [PMID 35439318]; INCENP (BioGRID) [PMID 35439318]; INF2 (BioGRID) [PMID 35439318]; INIP (BioGRID) [PMID 35439318]; INTS1 (BioGRID) [PMID 35439318]; INTS12 (BioGRID) [PMID 35439318]; INTS13 (BioGRID) [PMID 35439318]; INTS3 (BioGRID) [PMID 35439318]; INTS6 (BioGRID) [PMID 35439318]; INTS7 (BioGRID) [PMID 35439318]; IPO4 (BioGRID) [PMID 35439318]; IPO5 (BioGRID) [PMID 35439318]; IPO7 (BioGRID) [PMID 35439318]; IPO8 (BioGRID) [PMID 35439318]; IPO9 (BioGRID) [PMID 35439318]; IQGAP1 (BioGRID) [PMID 35439318]; IQGAP2 (BioGRID) [PMID 35439318]; IQGAP3 (BioGRID) [PMID 35439318]; ITCH (BioGRID) [PMID 35439318]; ITPK1 (BioGRID) [PMID 35439318]; ITPR3 (BioGRID) [PMID 35439318]; ITSN1 (BioGRID) [PMID 35439318].
TIPARP interacts with ITSN2 (BioGRID) [PMID 35439318]; IWS1 (BioGRID) [PMID 35439318]; JMJD1C (BioGRID) [PMID 35439318]; JPT1 (BioGRID) [PMID 35439318]; JPT2 (BioGRID) [PMID 35439318]; KARS1 (BioGRID) [PMID 35439318]; KAT14 (BioGRID) [PMID 35439318]; KDM1A (BioGRID) [PMID 35439318]; KDM2B (BioGRID) [PMID 35439318]; KDM3A (BioGRID) [PMID 35439318]; KDM3B (BioGRID) [PMID 35439318]; KDM5C (BioGRID) [PMID 35439318]; KDM6A (BioGRID) [PMID 35439318]; KHDRBS1 (BioGRID) [PMID 35439318]; KHSRP (BioGRID) [PMID 35439318]; KIAA1143 (BioGRID) [PMID 35439318]; KIAA1217 (BioGRID) [PMID 35439318]; KIAA1671 (BioGRID) [PMID 35439318]; KIDINS220 (BioGRID) [PMID 35439318]; KIF11 (BioGRID) [PMID 35439318]; KIF14 (BioGRID) [PMID 35439318]; KIF20A (BioGRID) [PMID 35439318]; KIF20B (BioGRID) [PMID 35439318]; KIF23 (BioGRID) [PMID 35439318]; KIF2A (BioGRID) [PMID 35439318].
TIPARP interacts with KIF2C (BioGRID) [PMID 35439318]; KIF4A (BioGRID) [PMID 35439318]; KIF5B (BioGRID) [PMID 35439318]; KIFBP (BioGRID) [PMID 35439318]; KLC1 (BioGRID) [PMID 35439318]; KMT2A (BioGRID) [PMID 35439318]; KMT2C (BioGRID) [PMID 35439318]; KMT2D (BioGRID) [PMID 35439318]; KNL1 (BioGRID) [PMID 35439318]; KNOP1 (BioGRID) [PMID 35439318]; KPNA1 (BioGRID) [PMID 35439318]; KPNA3 (BioGRID) [PMID 35439318]; KPNA6 (BioGRID) [PMID 35439318]; KPNB1 (BioGRID) [PMID 35439318]; KTN1 (BioGRID) [PMID 35439318]; L3MBTL2 (BioGRID) [PMID 35439318]; LAD1 (BioGRID) [PMID 33961781]; LAGE3 (BioGRID) [PMID 35439318]; LARP1 (BioGRID) [PMID 35439318]; LARS1 (BioGRID) [PMID 35439318]; LAS1L (BioGRID) [PMID 35439318]; LBR (BioGRID) [PMID 35439318]; LCLAT1 (BioGRID) [PMID 35439318]; LCOR (BioGRID) [PMID 35439318]; LENG8 (BioGRID) [PMID 35439318].
TIPARP interacts with LIG1 (BioGRID) [PMID 35439318]; LIG3 (BioGRID) [PMID 35439318]; LIMD1 (BioGRID) [PMID 35439318]; LIN54 (BioGRID) [PMID 35439318]; LLGL1 (BioGRID) [PMID 35439318]; LMO7 (BioGRID) [PMID 35439318]; LPGAT1 (BioGRID) [PMID 35439318]; LRBA (BioGRID) [PMID 35439318]; LRIF1 (BioGRID) [PMID 35439318]; LRRC41 (BioGRID) [PMID 35439318]; LRRFIP1 (BioGRID) [PMID 35439318]; LRWD1 (BioGRID) [PMID 35439318]; LSG1 (BioGRID) [PMID 35439318]; LSM14B (BioGRID) [PMID 35439318]; LUZP1 (BioGRID) [PMID 35439318]; LYPLA2 (BioGRID) [PMID 35439318]; MAD2L1 (BioGRID) [PMID 35439318]; MAGED1 (BioGRID) [PMID 35439318]; MAGED2 (BioGRID) [PMID 35439318]; MAIP1 (BioGRID) [PMID 35439318]; MAML1 (BioGRID) [PMID 35439318]; MAP1B (BioGRID) [PMID 35439318]; MAP2K1 (BioGRID) [PMID 35439318]; MAP2K2 (BioGRID) [PMID 35439318]; MAP2K7 (BioGRID) [PMID 35439318].
TIPARP interacts with MAP4 (BioGRID) [PMID 35439318]; MAP4K4 (BioGRID) [PMID 35439318]; MAP7D3 (BioGRID) [PMID 35439318]; MAPKAPK5 (BioGRID) [PMID 35439318]; MAPRE1 (BioGRID) [PMID 35439318]; MAPRE2 (BioGRID) [PMID 35439318]; MARK3 (BioGRID) [PMID 35439318]; MARS1 (BioGRID) [PMID 35439318]; MASTL (BioGRID) [PMID 35439318]; MATR3 (BioGRID) [PMID 35439318]; MBD3 (BioGRID) [PMID 35439318]; MBOAT7 (BioGRID) [PMID 35439318]; MCM2 (BioGRID) [PMID 35439318]; MCM3 (BioGRID) [PMID 35439318]; MCM3AP (BioGRID) [PMID 35439318]; MCM4 (BioGRID) [PMID 35439318]; MCM6 (BioGRID) [PMID 35439318]; MCM7 (BioGRID) [PMID 35439318]; MCMBP (BioGRID) [PMID 35439318]; MDC1 (BioGRID) [PMID 35439318]; MDN1 (BioGRID) [PMID 35439318]; MECOM (BioGRID) [PMID 35439318]; MED1 (BioGRID) [PMID 35439318]; MED15 (BioGRID) [PMID 35439318]; MED23 (BioGRID) [PMID 35439318].
TIPARP interacts with MEF2D (BioGRID) [PMID 35439318]; MEIOC (BioGRID) [PMID 35439318]; METTL13 (BioGRID) [PMID 35439318]; MGA (BioGRID) [PMID 35439318]; MGST1 (BioGRID) [PMID 35439318]; MICOS13 (BioGRID) [PMID 35439318]; MIDEAS (BioGRID) [PMID 35439318]; MINK1 (BioGRID) [PMID 35439318]; MIS18A (BioGRID) [PMID 35439318]; MKI67 (BioGRID) [PMID 35439318]; MLF2 (BioGRID) [PMID 35439318]; MLH1 (BioGRID) [PMID 35439318]; MMS19 (BioGRID) [PMID 35439318]; MNAT1 (BioGRID) [PMID 35439318]; MOB4 (BioGRID) [PMID 35439318]; MON2 (BioGRID) [PMID 35439318]; MORC2 (BioGRID) [PMID 35439318]; MPC2 (BioGRID) [PMID 35439318]; MPP1 (BioGRID) [PMID 35439318]; MRE11 (BioGRID) [PMID 35439318]; MRPL14 (BioGRID) [PMID 35439318]; MRPL16 (BioGRID) [PMID 35439318]; MRPS12 (BioGRID) [PMID 35439318]; MRPS15 (BioGRID) [PMID 35439318]; MRPS16 (BioGRID) [PMID 35439318].
TIPARP interacts with MRPS17 (BioGRID) [PMID 35439318]; MRPS27 (BioGRID) [PMID 35439318]; MRPS9 (BioGRID) [PMID 35439318]; MRTO4 (BioGRID) [PMID 35439318]; MSH3 (BioGRID) [PMID 35439318]; MSH6 (BioGRID) [PMID 35439318]; MSTO1 (BioGRID) [PMID 35439318]; MT-CO2 (BioGRID) [PMID 35439318]; MTA1 (BioGRID) [PMID 35439318]; MTA2 (BioGRID) [PMID 35439318]; MTA3 (BioGRID) [PMID 35439318]; MTOR (BioGRID) [PMID 35439318]; MTPAP (BioGRID) [PMID 35439318]; MTREX (BioGRID) [PMID 35439318]; MYBBP1A (BioGRID) [PMID 35439318]; MYBL2 (BioGRID) [PMID 35439318]; MYD88 (BioGRID) [PMID 35439318]; MYO1C (BioGRID) [PMID 35439318]; MYO1D (BioGRID) [PMID 35439318]; MYO1E (BioGRID) [PMID 35439318]; MYO5A (BioGRID) [PMID 35439318]; MYO6 (BioGRID) [PMID 35439318]; N4BP2 (BioGRID) [PMID 35439318]; NAA15 (BioGRID) [PMID 35439318]; NAA35 (BioGRID) [PMID 35439318].
TIPARP interacts with NAA50 (BioGRID) [PMID 35439318]; NAB1 (BioGRID) [PMID 35439318]; NACC1 (BioGRID) [PMID 35439318]; NAMPT (BioGRID) [PMID 35439318]; NAP1L1 (BioGRID) [PMID 35439318]; NAP1L4 (BioGRID) [PMID 35439318]; NASP (BioGRID) [PMID 35439318]; NAT10 (BioGRID) [PMID 35439318]; NAT14 (BioGRID) [PMID 35439318]; NBAS (BioGRID) [PMID 35439318]; NBN (BioGRID) [PMID 35439318]; NCAPD2 (BioGRID) [PMID 35439318]; NCAPD3 (BioGRID) [PMID 35439318]; NCAPG (BioGRID) [PMID 35439318]; NCAPH (BioGRID) [PMID 35439318]; NCBP2 (IntAct/BioGRID) [PMID 24981860]; NCKAP1 (BioGRID) [PMID 35439318]; NCL (BioGRID) [PMID 35439318]; NCLN (BioGRID) [PMID 35439318]; NCOA1 (BioGRID) [PMID 35439318]; NCOA2 (BioGRID) [PMID 35439318]; NCOA3 (BioGRID) [PMID 35439318]; NCOA6 (BioGRID) [PMID 35439318]; NCOR1 (BioGRID) [PMID 35439318]; NCOR2 (BioGRID) [PMID 35439318].
TIPARP interacts with NDC1 (BioGRID) [PMID 35439318]; NDRG3 (BioGRID) [PMID 35439318]; NDUFA10 (BioGRID) [PMID 35439318]; NDUFA9 (BioGRID) [PMID 35439318]; NECAP2 (BioGRID) [PMID 35439318]; NEDD8 (BioGRID) [PMID 35439318]; NEK1 (BioGRID) [PMID 35439318]; NEK7 (BioGRID) [PMID 35439318]; NEK9 (BioGRID) [PMID 35439318]; NELFB (BioGRID) [PMID 35439318]; NELFE (BioGRID) [PMID 35439318]; NES (BioGRID) [PMID 35439318]; NFIX (BioGRID) [PMID 35439318]; NFRKB (BioGRID) [PMID 35439318]; NIPBL (BioGRID) [PMID 35439318]; NKAP (BioGRID) [PMID 35439318]; NKRF (BioGRID) [PMID 35439318]; NMD3 (BioGRID) [PMID 35439318]; NOB1 (BioGRID) [PMID 35439318]; NOC2L (BioGRID) [PMID 35439318]; NOC3L (BioGRID) [PMID 35439318]; NOL10 (BioGRID) [PMID 35439318]; NOL6 (BioGRID) [PMID 35439318]; NOL9 (BioGRID) [PMID 35439318]; NOLC1 (BioGRID) [PMID 35439318].